Organism: Homo sapiens
Source: DISEASES (Jensen lab), knowledge channel; confidence from 1 to 5

Genes annotated directly (3):
- PRNP (prion protein (Kanno blood group)): confidence 4, AmyCo | confidence 5, MedlinePlus
- SAA1 (serum amyloid A1): confidence 3, AmyCo
- SAA2 (serum amyloid A2): confidence 3, AmyCo

Genes annotated directly: confidence 5, MedlinePlus (14):
CYP27B1, HLA-A, HLA-B, HLA-DRB1, IL10, LTA, PACRG, POLR3A, POLR3C, PRKN, STAT1, STAT3, TLR1, TLR2

Genes annotated directly: confidence 4, AmyCo (9):
- C1QC (complement C1q C chain)
- YWHAE (tyrosine 3-monooxygenase/tryptophan 5-monooxygenase activation protein epsilon)
- C3 (complement C3)
- APOE (apolipoprotein E)
- YWHAZ (tyrosine 3-monooxygenase/tryptophan 5-monooxygenase activation protein zeta)
- C1QA (complement C1q A chain)
- APP (amyloid beta precursor protein)
- APCS (amyloid P component, serum)
- C1QB (complement C1q B chain)

Further genes annotated to more specific terms (6):
- MAGT1 (magnesium transporter 1)
- TYROBP (transmembrane immune signaling adaptor TYROBP)
- PSEN1 (presenilin 1)
- TREM2 (triggering receptor expressed on myeloid cells 2)
- NCSTN (nicastrin)
- PSENEN (presenilin enhancer, gamma-secretase subunit)

Term: disease by infectious agent
A disease that is the consequence of the presence of pathogenic microbial agents, including pathogenic viruses, pathogenic bacteria, fungi, protozoa, multicellular parasites, and aberrant proteins known as prions.
Identifier: DOID:0050117
Synonyms: communicable disease; communicable diseases; infection; infections; infectious disease; infectious diseases
Parent terms: is a disease
Child terms with annotated genes: parasitic infectious disease (2); Bacterial Infections and Mycoses (24); viral infectious disease (12)
